# MP_DECREASED_CIRCULATING_AMINO_ACID_LEVEL

Organism: Mus musculus
Source: MSigDB 2026.2.Mm, Mammalian Phenotype Ontology

reduction in the amount in the blood of a carboxylic acid containing one or more amino groups (-NH2) and a carboxyl (-COOH) group

Members (183):
2610318N02Rik, Abce1, Acad8, Acads, Acss2, Adck2, Adora3, Adss2, Akt1, Angel1, Ap1g1, Ap2a1, Apbb1ip, Apoe, Arfip2, Arg1, Arl5c, Asl, Ass1, B4galt1, Bach2, Bckdhb, Bcs1l, Bmp10, Bsnd,
Cand2, Casq1, Cbs, Ccr2, Cd44, Cit, Cltrn, Cmtr2, Cog2, Crym, Cspp1, Cstb, Cth, Cxcr2, Cxcr3, Cxcr4, Cxxc4, Dao, Dbt, Dgke, Dgkh, Dio3, Dnajc12, Dnase1, Duox2,
Duoxa2, Dusp3, Efr3b, Ehmt1, Eomes, Exph5, F10, Fam185a, Fbln7, Fgd3, Frey1, Fst, Fut4, Gamt, Gba2, Gclm, Gcnt4, Gdap2, Ggt1, Ghr, Gm12610, Gorasp1, Gpc4, Gpcpd1, Hadha,
Hip1, Hmgn1, Hnf1a, Hnf4a, Hoxa2, Hpd, Il10, Il1r1, Ints10, Itprid2, Lhx3, Lmna, Mab21l2, Med1, Mep1b, Micos13, Mr1, Mrpl39, Mrps18c, Mrps22, Mtpap, Mtrr, Myo10, Myoz1, Nags,
Naxd, Ncf2, Ncor1, Nedd4, Oat, Orc6, Otc, Pah, Parp1, Pawr, Pax8, Pdk4, Pdpr, Pdyn, Pemt, Phykpl, Pik3cb, Pik3r2, Plekhh1, Pnpla7, Pomc, Pou1f1, Psip1, Pycr2, Qtrt1,
Rab4a, Rasal3, Rev3l, Runx2, Selenbp1, Serpina3k, Sh2d5, Shmt1, Sirt1, Slc12a1, Slc16a2, Slc22a5, Slc25a32, Slc25a45, Slc26a7, Slc30a10, Slc34a2, Slc38a3, Slc38a4, Slc43a2, Slc4a5, Slc5a5, Slc6a6, Smad3, Spatc1l,
Srprb, St6galnac2, Stk26, Syk, Taco1, Tbr1, Tex2, Tg, Thra, Thrb, Tmeff2, Tnfrsf1b, Tpgs2, Tpst2, Trank1, Trap1, Trh, Trhr, Trub1, Tshr, Ttc39b, Ttr, Ucp1, Usp38, Vgf,
Wdr83, Wscd2, Zfp13, Zfp503, Zfp551, Zfp558, Zfp612, Zfp692

Exact source: MP:0014531
